# DNA endoreduplication

Organism: Macaca mulatta
Source: Gene Ontology annotations
Aspect: biological process
Evidence codes: IEA electronic annotation

Regulated re-replication of DNA within a single cell cycle, resulting in an increased cell ploidy. An example of this process occurs in the synthesis of Drosophila salivary gland cell polytene chromosomes.

Genes annotated directly (1):
- ZPR1 (ZPR1 zinc finger): involved in, IEA

Identifier: GO:0042023
Synonyms: DNA endoreplication; DNA re-duplication
Parent terms: is a cell cycle DNA replication
